Organism: Homo sapiens
Source: Human Phenotype Ontology gene annotations
Further genes annotated only to more specific terms: 1945

Genes with this phenotype in their diseases (23):
- SMOC1 (SPARC related modular calcium binding 1): Microphthalmia with limb anomalies (ORPHA:1106, very frequent)
- COL7A1 (collagen type VII alpha 1 chain): Localized dystrophic epidermolysis bullosa, acral form (ORPHA:158673, frequent)
- CCDC91 (coiled-coil domain containing 91): Acrokeratoelastoidosis of Costa (ORPHA:38, very rare)
- DMP1 (dentin matrix acidic phosphoprotein 1): Autosomal recessive hypophosphatemic rickets (ORPHA:289176, very frequent)
- RASA1 (RAS p21 protein activator 1): Parkes Weber syndrome (ORPHA:90307, very frequent)
- ARL6IP6 (ARF like GTPase 6 interacting protein 6): Cutis marmorata telangiectatica congenita (ORPHA:1556, very frequent)
- RBPJ (recombination signal binding protein for immunoglobulin kappa J region): Adams-Oliver syndrome (ORPHA:974, very frequent)
- NOTCH1 (notch receptor 1): Adams-Oliver syndrome (ORPHA:974, very frequent)
- FLNA (filamin A): terminal osseous dysplasia-pigmentary defects syndrome (OMIM:300244)
- FGF23 (fibroblast growth factor 23): autosomal dominant hypophosphatemic rickets (OMIM:193100)
- MMP13 (matrix metallopeptidase 13): Metaphyseal anadysplasia (ORPHA:1040, very frequent)
- DMD (dystrophin): Becker muscular dystrophy (ORPHA:98895, frequent)
- DOCK6 (dedicator of cytokinesis 6): Adams-Oliver syndrome (ORPHA:974, very frequent)
- EOGT (EGF domain specific O-linked N-acetylglucosamine transferase): Adams-Oliver syndrome (ORPHA:974, very frequent)
- GNAQ (G protein subunit alpha q): Familial multiple nevi flammei (ORPHA:624, occasional)
- DLL4 (delta like canonical Notch ligand 4): Adams-Oliver syndrome (ORPHA:974, very frequent)
- SF3B4 (splicing factor 3b subunit 4): Nager syndrome (ORPHA:245, occasional)
- GNA11 (G protein subunit alpha 11): Cutis marmorata telangiectatica congenita (ORPHA:1556, very frequent)
- GLMN (glomulin): Glomuvenous malformation (ORPHA:83454, occasional)
- FGFR2 (fibroblast growth factor receptor 2): FGFR2-related bent bone dysplasia (ORPHA:313855, occasional)
- ENPP1 (ectonucleotide pyrophosphatase/phosphodiesterase 1): Autosomal recessive hypophosphatemic rickets (ORPHA:289176, very frequent)
- MMP9 (matrix metallopeptidase 9): Metaphyseal anadysplasia (ORPHA:1040, very frequent)
- ARHGAP31 (Rho GTPase activating protein 31): Adams-Oliver syndrome (ORPHA:974, very frequent)

Phenotype: Abnormality of the lower limb
An abnormality of the leg.
Identifier: HP:0002814
Synonyms: Abnormality of the leg; Lower limb deformities
Parent terms: is a Abnormality of limbs
Child terms with annotated genes: Abnormality of the musculature of the lower limbs (112); Abnormal foot morphology (1633); Areflexia of lower limbs (106); Hyporeflexia of lower limbs (46); Abnormality of the calf (336); Rickets of the lower limbs (3); Abnormal lower-limb metaphysis morphology (26); Abnormal lower limb epiphysis morphology (92); Hypertrophy of the lower limb (2); Sirenomelia (10); Pedal edema (60); Abnormal lower limb bone morphology (837); Abnormality of lower limb joint (803); Lower limb asymmetry (51)
